# FGF20

Organism: Homo sapiens
Source: Harmonizome dataset Pathway Commons Protein-Protein Interactions
Set type: interacting protein
Association: protein-protein associations from low-throughput or high-throughput protein-protein interaction data
Measurement: association by data aggregation

fibroblast growth factor 20. The protein encoded by this gene is a member of the fibroblast growth factor family. The fibroblast growth factors possess broad mitogenic and cell survival activities, and are involved in a variety of biological processes including embryonic development, cell growth, morphogenesis, tissue repair, tumor growth and invasion. This gene product is a secreted neurotrophic factor but lacks a typical signal peptide. It is expressed in normal brain, particularly the cerebellum, and may regulate central nervous system development and function. Homodimerization of this protein was shown to regulate its receptor binding activity and concentration gradient in the extracellular matrix. Genetic variations of this gene have been associated with Parkinson disease susceptibility. [provided by RefSeq, Oct 2009] (NCBI Entrez Gene Database, 26281)

Genes (146):
ABI1, ABI2, AKT1, AKT2, AKT3, AXL, B2M, BAIAP2, BCR, BRK1, BTC, BTK, CD19, CD247, CD28, CD3G, CD80, CD86, CDC37, CEP43, CNTRL, CPSF6, CUX1, CYFIP2, EGF,
EGFR, ERBB2, ERBB3, ERBB4, EREG, FCGR1A, FCGR2A, FCGR3A, FGF19, FGFR1, FGFR1OP2, FGFR2, FGFR3, FGFR4, FRS2, FRS3, FYN, GAB1, GAB2, GNB1, GNB2, GNB3, GNB4, GNB5, GNG10,
GNG11, GNG12, GNG13, GNG2, GNG3, GNG4, GNG5, GNG7, GNG8, GNGT1, GNGT2, GRAP2, GRB2, HBEGF, HLA-E, HRAS, HSP90AA1, IGHG1, IGHG2, IGHG3, IGHG4, IGKC, IGKV1-5, IGKV4-1, IGLC1,
IGLC2, IGLC3, IGLC6, IRS1, IRS2, ITK, KDR, KIT, KITLG, KL, KLB, KLRC2, KLRD1, KLRK1, KRAS, LAT, LAT2, LCK, LCP2, LRRFIP1, MAPK1, MAPK3, MYO18A, NCKAP1, NRAS,
NRG1, NRG2, NRG3, NRG4, PDGFA, PDGFB, PDGFRA, PDGFRB, PDPK1, PIK3AP1, PIK3CA, PIK3CB, PIK3CD, PIK3CG, PIK3R1, PIK3R2, PIK3R3, PIK3R5, PIK3R6, PIP5K1A, PIP5K1B, PIP5K1C, PLCG1, PLCG2, PTPN11,
RAC1, RHOA, SH2D2A, SHC1, SOS1, SRC, SYK, TEC, TRAT1, TREM2, TRIM24, TXK, TYROBP, VAV1, VAV2, VAV3, VEGFA, WASF1, WASF2, WASF3, ZMYM2

Link: http://www.ncbi.nlm.nih.gov/gene/26281
